Organism: Caenorhabditis elegans
Source: Gene Ontology annotations
Aspect: biological process
Evidence codes: IBA biological aspect of ancestor; IMP mutant phenotype; TAS traceable author statement

Genes annotated directly (6):
- apr-1 (Adenomatous polyposis coli protein;Adenomatous polyposis coli protein-related protein 1): involved in, IBA
- ceh-8 (Homeobox domain-containing protein;Homeobox protein ceh-8): involved in, TAS PMID:2571091
- cog-1 (Homeobox domain-containing protein): involved in, IMP PMID:12482710
- odd-1 (Protein odd-skipped-related 1): involved in, IBA
- R151.8 (Myb-like domain-containing protein): involved in, IBA
- zig-5 (Zwei Ig domain protein zig-5): involved in, IMP PMID:12490565

Further genes annotated to more specific terms (127):
- apc-1 (Anaphase-promoting complex subunit 1)
- aph-1 (Gamma-secretase subunit aph-1)
- aph-2 (Nicastrin)
- apx-1 (Anterior pharynx in excess protein 1;Delta-like protein;EGF-like domain-containing protein)
- bar-1 (Beta-catenin/armadillo-related protein 1)
- calf-1 (CAlcium channel Localization Factor)
- cap-2 (F-actin-capping protein subunit beta)
- cdk-1 (Cyclin-dependent kinase 1)
- ced-1 (Cell death abnormality protein 1)
- ced-10 (Ras-related protein ced-10)
- ced-12 (Cell death abnormality protein 12)
- ced-6 (Cell death protein 6)
- ced-7 (ABC transporter ced-7;ABC transporter domain-containing protein)
- ceh-20 (Homeobox protein ceh-20)
- cnt-2 (Arf-GAP with ANK repeat and PH domain-containing protein cnt-2)
- csr-1 (Piwi domain-containing protein)
- cul-2 (Cullin-2)
- cwn-2 (Protein Wnt-2)
- cyb-2.1 (G2/mitotic-specific cyclin-B)
- cyb-2.2 (Cyclin N-terminal domain-containing protein)
- die-1 (C2H2-type domain-containing protein)
- drh-3 (Helicase ATP-binding domain-containing protein)
- dsh-1 (DiSHevelled related)
- dsh-2 (DiSHevelled related)
- egl-19 (Voltage-dependent L-type calcium channel subunit alpha)
- egl-20 (Protein Wnt)
- egl-5 (Homeobox protein egl-5)
- ego-1 (RNA-directed RNA polymerase)
- ekl-1 (Tudor domain-containing protein)
- elc-1 (Elongin-C)
- elli-1 (Enlarged germline granules protein 1)
- emb-27 (Cell division cycle protein 16 homolog)
- emb-30 (Abnormal embryogenesis protein 30)
- fzy-1 (WD repeat-containing protein fzy-1)
- glp-1 (glp-1/Notch intracellular domain)
- gpa-16 (Guanine nucleotide-binding protein alpha-16 subunit)
- gsk-3 (Glycogen synthase kinase-3)
- ham-1 (Stork-head box protein ham-1)
- hlh-25 (Helix-loop-helix protein 25)
- hlh-26 (Helix-loop-helix protein 26)
- hlh-27 (BHLH domain-containing protein)
- hmp-2 (Armadillo/beta-catenin-like repeat protein;Beta-catenin-like protein hmp-2)
- hum-1 (Unconventional myosin-Ie)
- hum-5 (Unconventional myosin-Id)
- inx-19 (Innexin-19)
- kri-1 (FERM domain-containing protein)
- lat-1 (Latrophilin-like protein 1)
- let-653 (Protein let-653)
- lin-18 (Inactive tyrosine-protein kinase RYK)
- lin-22 (Helix-loop-helix protein lin-22)
- lin-39 (Homeobox protein lin-39)
- lin-44 (Abnormal cell lineage protein 44)
- lin-49 (Protein lin-49)
- lit-1 (Serine/threonine kinase NLK)
- lsy-12 (Histone acetyltransferase lsy-12)
- lsy-13 (ING family member lsy-13)
- mab-5 (Homeobox protein mab-5)
- mat-1 (Cell division cycle protein 27 homolog)
- mat-3 (Cell division cycle protein 23 homolog)
- math-33 (Ubiquitin carboxyl-terminal hydrolase 7)
- mbk-2 (Dual specificity tyrosine-phosphorylation-regulated kinase mbk-2)
- meg-1 (Protein meg-1)
- meg-2 (Protein meg-2)
- meg-3 (uncharacterized protein)
- meg-4 (J domain-containing protein)
- mes-1 (Protein mes-1)
- mex-3 (Growth-regulating factor;K Homology domain-containing protein)
- mig-14 (Protein wntless homolog)
- mig-21 (Abnormal cell migration protein 21)
- mig-5 (Segment polarity protein dishevelled homolog mig-5)
- mom-1 (Protein-serine O-palmitoleoyltransferase porcupine)
- mom-2 (Protein mom-2)
- mom-5 (Protein mom-5)
- myo-6 (Myosin motor domain-containing protein;Myosin_tail_1 domain-containing protein)
- nas-39 (Zinc metalloproteinase nas-39)
- nmy-1 (Myosin-11)
- nmy-2 (Myosin-11)
- nob-1 (Homeobox protein nob-1)
- nop-1 (Pseudocleavage protein nop-1)
- npp-10 (Nuclear pore complex protein Nup98)
- nsy-1 (Mitogen-activated protein kinase kinase kinase nsy-1;mitogen-activated protein kinase kinase kinase)
- nsy-4 (Clc-like protein)
- nsy-7 (Transcription factor nsy-7)
- odd-2 (Protein odd-skipped-related 2)
- oma-1 (CCCH-type zinc finger protein oma-1)
- pal-1 (Homeobox protein pal-1)
- pam-1 (Puromycin-sensitive aminopeptidase)
- par-1 (Serine/threonine-protein kinase par-1)
- par-3 (PDZ domain-containing protein;Partitioning defective protein 3)
- par-5 (14-3-3 domain-containing protein;14-3-3-like protein 1)
- par-6 (Partitioning defective protein 6)
- pgl-1 (Guanyl-specific ribonuclease pgl-1)
- pha-4 (Defective pharyngeal development protein 4)
- pie-1 (Pharynx and intestine in excess protein 1)
- pod-2 (acetyl-CoA carboxylase;biotin carboxylase)
- pop-1 (Protein pop-1)
- pos-1 (RNA-binding protein pos-1)
- pptr-1 (Serine/threonine-protein phosphatase 2A regulatory subunit pptr-1)
- pptr-2 (Serine/threonine protein phosphatase 2A regulatory subunit)
- pry-1 (Axin-like protein pry-1)
- rbx-1 (RING-box protein 1)
- ref-1 (Regulator of fusion ref-1)
- ref-2 (Zinc finger transcription factor ref-2)
- rig-6 (Contactin rig-6)
- sek-1 (Dual specificity mitogen-activated protein kinase kinase sek-1)
- sep-1 (Separin homolog sep-1)
- sir-2.4 (NAD-dependent protein deacetylase sir-2.4)
- skn-1 (BZIP domain-containing protein;Protein skinhead-1)
- sop-2 (Polycomb protein sop-2;SAM domain-containing protein)
- sor-3 (Sop-2-related protein 3)
- src-1 (Tyrosine protein-kinase src-1)
- sys-1 (Beta-catenin homolog sys-1)
- T05H10.1 (Ubiquitin carboxyl-terminal hydrolase 47)
- tag-250 (Putative protein tag-250)
- uba-2 (SUMO-activating enzyme subunit uba-2)
- ubc-9 (SUMO-conjugating enzyme UBC9)
- ubq-2 (Ubiquitin)
- unc-40 (Netrin receptor unc-40)
- unc-62 (Homeobox protein unc-62)
- usp-46 (Ubiquitin carboxyl-terminal hydrolase 46)
- vab-3 (Paired box protein 6 homolog)
- wrm-1 (Armadillo repeat-containing protein wrm-1)
- wrt-1 (Warthog protein 1 N-product)
- wrt-4 (Warthog protein 4 N-product)
- wrt-8 (Warthog protein 8 N-product)
- Y46G5A.29 (uncharacterized protein)
- zyg-11 (Early embryogenesis protein zyg-11)

GO term: pattern specification process
Any developmental process that results in the creation of defined areas or spaces within an organism to which cells respond and eventually are instructed to differentiate.
Identifier: GO:0007389
Parent terms: is a multicellular organismal process; part of multicellular organism development
Child terms with annotated genes: regionalization (109); axis specification (70); specification of symmetry (12); embryonic pattern specification (47); cell fate commitment involved in pattern specification (7); maintenance of left/right asymmetry (4); specification of axis polarity (20)
